Organism: Candida dubliniensis CD36
Source: Gene Ontology annotations
Aspect: biological process
Evidence codes: IEA electronic annotation

Genes annotated directly (1):
- CD36_05150 (uncharacterized protein): acts upstream of or within, IEA

Further genes annotated to more specific terms (7):
- TSC2 (Tsc2p)
- CDH1 (Cdh1p)
- CD36_84840 (uncharacterized protein)
- CDC20 (ubiquitin-protein transferase activating protein)
- TFB3 (TFIIH/NER complex subunit)
- BEM2 (Bem2p)
- GYP8 (Gyp8p)

GO term: positive regulation of catalytic activity
Any process that activates or increases the activity of an enzyme.
Identifier: GO:0043085
Synonyms: positive regulation of enzyme activity; up regulation of enzyme activity; up-regulation of enzyme activity; upregulation of enzyme activity
Parent terms: is a positive regulation of molecular function; is a regulation of catalytic activity
Child terms with annotated genes: positive regulation of kinase activity (1); positive regulation of hydrolase activity (3); positive regulation of ubiquitin-protein transferase activity (3)
